Abnormality of von Willebrand factor
Homo sapiens, Human Phenotype Ontology gene annotations

Decreased quantity or activity of von Willebrand factor. Von Willebrand factor mediates the adhesion of platelets to the collagen exposed on endothelial cell surfaces.

Identifier: HP:0012146
Parent terms: is a Abnormality of the coagulation cascade
Child terms with annotated genes: Reduced von Willebrand factor activity (13); Impaired ristocetin-induced platelet aggregation (6); Reduced quantity of Von Willebrand factor (2); Increased ratio of VWF propeptide to VWF antigen (1)

Genes with this phenotype in their diseases (2):
- FOXP2 (forkhead box P2): 7q31 microdeletion syndrome (ORPHA:251061, occasional)
- SLC37A4 (solute carrier family 37 member 4): Glycogen storage disease due to glucose-6-phosphatase deficiency type Ib (ORPHA:79259, occasional)

Genes in whose patients this phenotype was looked for and not seen (1):
- F8 : X-Linked Thrombophilia due to Factor VIII Defect (OMIM:301071, 0/7)

Further genes annotated to more specific terms (20):
CTR9, TRIM28, POU6F2, EMD, BRCA2, F8, IKZF5, REST, VWF, NBEAL2, TRIP13, GP1BB, H19, ITGB3, GP9, WT1, GP1BA, GPC3, DIS3L2, ITGA2B
